positive regulation of cytoskeleton organization
Dictyostelium discoideum, Gene Ontology annotations

Any process that activates or increases the frequency, rate or extent of the formation, arrangement of constituent parts, or disassembly of cytoskeletal structures.

Identifier: GO:0051495
Synonyms: positive regulation of cytoskeleton organisation; up regulation of cytoskeleton organization; up-regulation of cytoskeleton organization; upregulation of cytoskeleton organization
Parent terms: is a positive regulation of organelle organization; is a regulation of cytoskeleton organization
Regulates: positively regulates cytoskeleton organization
Child terms with annotated genes: positive regulation of actin filament depolymerization (2); positive regulation of actin filament polymerization (19); positive regulation of microtubule polymerization or depolymerization (1); positive regulation of actin nucleation (1); positive regulation of myosin II filament organization (2)
Aspect: biological process
Evidence codes: IMP mutant phenotype; ISS sequence or structural similarity

Genes annotated directly (5):
- vinA (vinculin A): involved in, IMP PMID:21393547
- aarA (hypothetical protein): involved in, IMP PMID:21393547
- pfdn2 (prefoldin beta-like domain containing protein): acts upstream of or within, ISS
- ctxA (actin binding protein): involved in, IMP PMID:22902739
- rgaA (IQGAP-related protein): involved in, IMP PMID:22902739

Further genes annotated to more specific terms (22):
- DDB_G0287165 (AAA ATPase domain-containing protein)
- nhe1 (Na-H exchanger)
- gxcM (DH domain-containing protein)
- gpbA (G protein b)
- rac1A (Rho GTPase)
- rapA (Ras GTPase)
- pdeD (beta-lactamase domain-containing protein)
- DDB_G0268038 (hypothetical protein)
- grlL (G-protein-coupled receptor family 3 protein 11)
- lst8 (WD40 repeat-containing protein)
- napA (component of SCAR regulatory complex)
- forG (actin binding protein)
- proC (profilin III)
- proA (profilin I)
- forH (actin binding protein)
- scrA (hypothetical protein)
- rac1B (Rho GTPase)
- racC (Rho GTPase)
- DDB_G0271812 (hypothetical protein)
- wasA (Wiscott-Aldrich syndrome protein)
- proB (profilin II)
- glkA (GSK family protein kinase)
